cellobiose catabolic process
Bos taurus, Gene Ontology annotations

The chemical reactions and pathways resulting in the breakdown of a cellobiose.

Identifier: GO:2000892
Synonyms: cellobiose catabolism
Parent terms: is a disaccharide catabolic process; is a cellobiose metabolic process
Aspect: biological process
Evidence codes: IBA biological aspect of ancestor; IEA electronic annotation

Genes annotated directly (1):
- LCT (lactase): involved in, IBA; IEA
